Organism: Rattus norvegicus
Source: Gene Ontology annotations
Aspect: biological process
Evidence codes: ISO sequence orthology; ISS sequence or structural similarity

Genes annotated directly (2):
- Vrk2 (VRK serine/threonine kinase 2): involved in, ISO
- Zbp1 (Z-DNA binding protein 1): involved in, ISS; ISO

Further genes annotated to more specific terms (9):
Tax1bp1 Il1r1 Otud4 Il1r2 Mir27a Sigirr Il6 Mir21 Il1rn

GO term: regulation of interleukin-1-mediated signaling pathway
Any process that modulates the frequency, rate or extent of interleukin-1-mediated signaling pathway.
Identifier: GO:2000659
Synonyms: regulation of IL-1-mediated signaling pathway; regulation of interleukin-1-mediated signalling pathway
Parent terms: is a regulation of cytokine-mediated signaling pathway
Regulates: regulates interleukin-1-mediated signaling pathway
Child terms with annotated genes: negative regulation of interleukin-1-mediated signaling pathway (8); positive regulation of interleukin-1-mediated signaling pathway (1)
